Curated Gene Ontology annotations of one organism
Evidence codes: ISS sequence or structural similarity

cytoplasm (cellular component, GO:0005737)
- gyrB (DNA gyrase subunit B): located in, ISS

Organism: Acinetobacter pittii
